Androstanolone
Homo sapiens, DSigDB

Evidence: PubChem bioassay activity

Targets (7):
- AR (androgen receptor): Potency 0.0009 uM; Potency 0.0031 uM; Ratio Potency (uM) 0.00329689 uM; Potency 0.0054 uM
- ESR1 (estrogen receptor 1): Potency 0.076 uM; Potency 0.4216 uM; Potency 0.4313 uM; Potency 0.4467 uM
- NFE2L2 (NFE2 like bZIP transcription factor 2): Potency 24.3365 uM; Potency 26.9731 uM; Ratio Potency (uM) 28.5714 uM
- NLRP3 (NLR family pyrin domain containing 3)
- NR1H4 (nuclear receptor subfamily 1 group H member 4)
- NR3C1 (nuclear receptor subfamily 3 group C member 1): Potency 6.0921 uM; Potency 8.4852 uM; Potency 10.0 uM
- RXRA (retinoid X receptor alpha): Potency 7.9433 uM
